Organism: Homo sapiens
Source: ChEA3 tissue library, innate immunity
Content: genes co-expressed with the factor in samples of this tissue

Co-expressed genes (300):
VPS26B, PPP1R9B, TRIM8, FAM53B, LDB1, ZBTB4, ABL1, IQCE, BTBD2, TMEM94, PIK3R2, XXYLT1, PREX1, TECPR1, AKT1, SLC35E2B, PACS2, TNRC18, UBTF, TSC2, PAQR4, SMARCA2, GIT1, AGPAT1, TBC1D14,
NAA40, IRF2BPL, PATZ1, CMIP, MTCL2, FRMD4A, SH3BP5L, ADD1, TRAK1, PPP2R5D, CTB-50L17.10, PTPN9, BCR, EVI5L, KDM3B, EHMT2, GPR162, ANO8, GLT8D1, PSME3IP1, LRRC27, GSE1, SAMD1, UBE2E3, FAM168A,
NR2F6, SLC12A4, LSM14B, SKI, CCNY, RETREG2, EXOC7, VASH1, IRF2BP2, KCTD15, MATCAP1, EFNB1, APPL2, CERK, HDHD5, HNRNPUL1, RNF187, SARAF, RERE, SRSF9, RNF40, SUFU, SPTAN1, NAT14, ZFP36L1,
GRK2, MED24, GNAI2, MAP2K5, ZBED3, PKN1, CTBP1, R3HDM2, NOTCH3, GNAS, CIZ1, SFXN5, ZNF48, BICD2, FLOT2, ZCCHC24, PPP1R26, PHF21A, ZMYM3, RAI1, FRS3, ZSCAN18, EXD2, TMCC1, TBC1D24,
AP2A1, NCKAP5L, TCEAL8, ARHGAP35, NLRP1, ZNF467, NBR1, KDM4B, SMG6, GNB1, CROCC, TCF3, ANKS1A, ANP32A, ARHGEF40, IK, ZSCAN26, ABHD8, EIF2AK1, CHD3, DHX57, MKRN1, NSD1, STK36, PCBP4,
SH3BP4, PEX6, CLSTN1, FAM219B, DDX42, ING4, MIMS2, NACC2, CC2D1A, ZNF740, SPECC1, AGAP2, DLG4, ASB13, HNRNPUL2-BSCL2, SASH3, PAK1, WDFY2, APBA1, B4GAT1, SRSF8, PIP4K2B, MAP3K12, DCTN1, SEMA4G,
PLPPR2, GNAQ, CTNNBIP1, GLG1, FBXW2, MSL1, SMAP1, TRIOBP, AGO1, NHS, WIPI2, ALKBH5, TMEM8B, ATPAF1, BLCAP, ADAMTS10, NUMA1, LRFN1, DIPK2A, TCEA3, ZNF512B, PHF2, EIF2AK4, TMEM9, NEK9,
EIF4EBP2, MTA1, PGM1, IL11RA, ZBTB12, TK2, LTBP4, CELF2, IFT140, UPF3A, LRRC45, SNRNP200, GFOD3P, CHPF, MAGED2, NDRG3, ARID1A, DEAF1, ZNF609, PAGR1, SOX12, ADGRL1, SCRIB, YWHAH, ROBO3,
INPP4A, PINK1, LLGL1, KLHDC3, BRF1, PKD1, RAB11FIP3, AFF3, HERC2, UNC119, BCL9, CLSTN3, MRC2, MPRIP, PRKACA, PRRC2B, SGSM2, TAB1, FOXJ2, NSMCE3, BRD3OS, PCMTD2, COPG2, ARPIN, CDK2AP1,
ZHX3, EIF4G3, ARHGAP33, EXTL3, RAPGEFL1, TADA3, CCDC6, ZFP90, YPEL1, MCM3AP, SH2B1, RGL2, USP22, LDOC1, BBS2, PRR12, WRNIP1, CTIF, ZNF652, SDC3, ZNF768, IQSEC1, PTK7, CTPS2, PDXP,
SEPTIN2, MAGED1, CRAT, SLC4A3, NFE2L1, CABIN1, DIP2A, PCGF2, CHST10, PSRC1, NUDCD3, SMARCC2, CDK19, PCBP2, C1QTNF3, CMTM4, TIMP2, TRO, LANCL1, ABTB3, EID1, FYN, DNAJC5, AHSA2P, PDCD4,
DOCK1, CBX8, CBX1, RNF20, GSPT2, CTNND1, IGLON5, KIAA1958, USP5, EPN2, PPP2R5B, PLXNB1, FAM187A, VAMP2, SF3B2, LINGO1, TSPAN7, LDLRAD4, SSBP3, MEGF8, CAMK2G, IDS, C6orf89, KIAA0319L, PARP2

Transcription factor: ZNF362 (zinc finger protein 362)
